# Hyperkeratotic Cutaneous Capillary-Venous Malformations Associated with Cerebral Capillary Malformations

Organism: Rattus norvegicus
Source: Rat Genome Database disease ontology annotations
Evidence codes: ISO sequence orthology

Genes annotated directly (1):
- Krit1 (KRIT1, ankyrin repeat containing): ISO from ClinVar

Identifier: DOID:9002924
Parent terms: is a Skin Abnormalities; is a Central Nervous System Vascular Malformations
